# PMC6962646-mmc2.xlsx-StemCell Genesets 2018-PITX2 PITX2

Organism: Homo sapiens
Source: Enrichr library Rummagene transcription factors
Set type: gene sets mined from supplementary tables of open-access papers
Resource: https://rummagene.com/

Genes (122):
- CCL18 (C-C motif chemokine ligand 18)
- CD9 (CD9 molecule)
- KIR2DS3 (killer cell immunoglobulin like receptor, two Ig domains and short cytoplasmic tail 3)
- SLC7A5 (solute carrier family 7 member 5)
- FBXL8 (F-box and leucine rich repeat protein 8)
- TMEFF2 (transmembrane protein with EGF like and two follistatin like domains 2)
- CLEC4E (C-type lectin domain family 4 member E)
- MMP9 (matrix metallopeptidase 9)
- CD79A (CD79a molecule)
- ICAM1 (intercellular adhesion molecule 1)
- SORD (sorbitol dehydrogenase)
- TRIM2 (tripartite motif containing 2)
- ERICH5 (glutamate rich 5)
- PLCH1 (phospholipase C eta 1)
- CCL3L1 (C-C motif chemokine ligand 3 like 1)
- PDE6A (phosphodiesterase 6A)
- PDE3A (phosphodiesterase 3A)
- MZB1 (marginal zone B and B1 cell specific protein)
- KIR2DL5B (killer cell immunoglobulin like receptor, two Ig domains and long cytoplasmic tail 5B)
- MX1 (MX dynamin like GTPase 1)
- AURKA (aurora kinase A)
- FAM25A (family with sequence similarity 25 member A)
- GASK1B (golgi associated kinase 1B)
- KIAA0513 (KIAA0513)
- CENPQ (centromere protein Q)
- CPT1B (carnitine palmitoyltransferase 1B)
- LLGL2 (LLGL scribble cell polarity complex component 2)
- MRPL33 (mitochondrial ribosomal protein L33)
- IL17D (interleukin 17D)
- KIR2DL1 (killer cell immunoglobulin like receptor, two Ig domains and long cytoplasmic tail 1)
- SPP1 (secreted phosphoprotein 1)
- KIR3DP1 (killer cell immunoglobulin like receptor, three Ig domains pseudogene 1)
- FCGR2C (Fc gamma receptor IIc (gene/pseudogene))
- CYP4B1 (cytochrome P450 family 4 subfamily B member 1)
- SLC44A4 (solute carrier family 44 member 4)
- C1QTNF12 (C1q and TNF related 12)
- FAM25G (family with sequence similarity 25 member G)
- ESCO2 (establishment of sister chromatid cohesion N-acetyltransferase 2)
- FCGR2B (Fc gamma receptor IIb)
- ASAP2 (ArfGAP with SH3 domain, ankyrin repeat and PH domain 2)
- FZD2 (frizzled class receptor 2)
- FNBP1L (formin binding protein 1 like)
- KIR2DL4 (killer cell immunoglobulin like receptor, two Ig domains and long cytoplasmic tail 4)
- AUTS2 (activator of transcription and developmental regulator AUTS2)
- KIR2DP1 (killer cell immunoglobulin like receptor, two Ig domains pseudogene 1)
- FAM25C (family with sequence similarity 25 member C)
- RFC5 (replication factor C subunit 5)
- HBA1 (hemoglobin subunit alpha 1)
- EFNA1 (ephrin A1)
- RUVBL2 (RuvB like AAA ATPase 2)
- SAXO6 (stabilizer of axonemal microtubules 6)
- STIM2 (stromal interaction molecule 2)
- NRG1 (neuregulin 1)
- IL11RA (interleukin 11 receptor subunit alpha)
- CLEC2D (C-type lectin domain family 2 member D)
- OR8D2 (olfactory receptor family 8 subfamily D member 2)
- CD69 (CD69 molecule)
- PPP1R16B (protein phosphatase 1 regulatory subunit 16B)
- ITPR2 (inositol 1,4,5-trisphosphate receptor type 2)
- KIR2DS4 (killer cell immunoglobulin like receptor, two Ig domains and short cytoplasmic tail 4 (gene/pseudogene))
- TPSG1 (tryptase gamma 1)
- CCL3L3 (C-C motif chemokine ligand 3 like 3)
- HBA2 (hemoglobin subunit alpha 2)
- SOCS2 (suppressor of cytokine signaling 2)
- TIMP3 (TIMP metallopeptidase inhibitor 3)
- NSG1 (neuronal vesicle trafficking associated 1)
- PALM2AKAP2 (PALM2 and AKAP2 fusion)
- AP3M1 (adaptor related protein complex 3 subunit mu 1)
- CCHCR1 (coiled-coil alpha-helical rod protein 1)
- DARS1 (aspartyl-tRNA synthetase 1)
- CADPS2 (calcium dependent secretion activator 2)
- HOXB7 (homeobox B7)
- RASSF3 (Ras association domain family member 3)
- KIR2DS2 (killer cell immunoglobulin like receptor, two Ig domains and short cytoplasmic tail 2)
- CCND1 (cyclin D1)
- SMG7 (SMG7 nonsense mediated mRNA decay factor)
- CSF1R (colony stimulating factor 1 receptor)
- KIR3DL3 (killer cell immunoglobulin like receptor, three Ig domains and long cytoplasmic tail 3)
- KIR3DL1 (killer cell immunoglobulin like receptor, three Ig domains and long cytoplasmic tail 1)
- DPYSL2 (dihydropyrimidinase like 2)
- RNASE2 (ribonuclease A family member 2)
- MAGT1 (magnesium transporter 1)
- TBX5 (T-box transcription factor 5)
- KBTBD11 (kelch repeat and BTB domain containing 11)
- ADAMTS5 (ADAM metallopeptidase with thrombospondin type 1 motif 5)
- L3MBTL1 (L3MBTL histone methyl-lysine binding protein 1)
- HOXC12 (homeobox C12)
- CBX5 (chromobox 5)
- RNASE3 (ribonuclease A family member 3)
- MGAM (maltase-glucoamylase)
- CAVIN2 (caveolae associated protein 2)
- NTRK1 (neurotrophic receptor tyrosine kinase 1)
- CLEC4A (C-type lectin domain family 4 member A)
- ZBTB46 (zinc finger and BTB domain containing 46)
- PRR14 (proline rich 14)
- ARG2 (arginase 2)
- CLDN23 (claudin 23)
- KIR2DL5A (killer cell immunoglobulin like receptor, two Ig domains and long cytoplasmic tail 5A)
- KIR2DL2 (killer cell immunoglobulin like receptor, two Ig domains and long cytoplasmic tail 2)
- PLSCR1 (phospholipid scramblase 1)
- MYCT1 (MYC target 1)
- CRHBP (corticotropin releasing hormone binding protein)
- MPDZ (multiple PDZ domain crumbs cell polarity complex component)
- FOXO1 (forkhead box O1)
- TGM5 (transglutaminase 5)
- MYL4 (myosin light chain 4)
- MX2 (MX dynamin like GTPase 2)
- BCAT1 (branched chain amino acid transaminase 1)
- PCCB (propionyl-CoA carboxylase subunit beta)
- KIR2DS5 (killer cell immunoglobulin like receptor, two Ig domains and short cytoplasmic tail 5)
- HOXA3 (homeobox A3)
- KIR2DL3 (killer cell immunoglobulin like receptor, two Ig domains and long cytoplasmic tail 3)
- CCL3 (C-C motif chemokine ligand 3)
- CYBB (cytochrome b-245 beta chain)
- CDK18 (cyclin dependent kinase 18)
- KIR3DS1 (killer cell immunoglobulin like receptor, three Ig domains and short cytoplasmic tail 1)
- ABCC3 (ATP binding cassette subfamily C member 3)
- HSPA1B (heat shock protein family A (Hsp70) member 1B)
- KIR2DS1 (killer cell immunoglobulin like receptor, two Ig domains and short cytoplasmic tail 1)
- ANKLE2 (ankyrin repeat and LEM domain containing 2)
- FCGR2A (Fc gamma receptor IIa)
- KIR3DL2 (killer cell immunoglobulin like receptor, three Ig domains and long cytoplasmic tail 2)

Study: PMC6962646
